Organism: Homo sapiens
Source: Harmonizome dataset DisGeNET Gene-Disease Associations
Set type: disease
Association: gene-disease associations curated from genetic association studies
Measurement: genetic association by data aggregation from genome-wide association and other genetic association studies

Genes (41):
PTGS1, ALB, GDNF, MMP9, TAC1, ARSA, AASDHPPT, NPHS1, TNF, COL3A1, GJA1, MMP1, PHOX2B, TAC4, OAS1, SERPINA1, GAP43, S100B, RET, CHDH, AMBP, NALF1, ADIPOQ, MT-CO2, CALCRL,
COLQ, NME1-NME2, TIMP2, COL1A1, RHOU, ARHGAP15, HPGD, P2RY1, IL6, CRP, GFRA1, MT-CO1, PTGS2, CALCA, NME2, TACR2

Gene set: Diverticulosis
Link: https://www.disgenet.org/browser/0/1/0/C1510475
